# Multi-core congenital myopathy

Organism: Homo sapiens
Source: DisGeNET, all sources
Class: Congenital Abnormality

Score 0.1 to 0.3 (10):
- CHKB (choline kinase beta)
- FKTN (fukutin)
- ITGA7 (integrin subunit alpha 7)
- LMNA (lamin A/C)
- LARGE1 (LARGE xylosyl- and glucuronyltransferase 1)
- POMT1 (protein O-mannosyltransferase 1)
- B4GAT1 (beta-1,4-glucuronyltransferase 1)
- POMGNT1 (protein O-linked mannose N-acetylglucosaminyltransferase 1 (beta 1,2-))
- FKRP (fukutin related protein)
- RYR1 (ryanodine receptor 1)

Score below 0.1, mostly text-mined (6):
SELENON MYH7 TTN TRDN AICDA MEGF10

UMLS: C0270962
